PMC4682386-pone.0143496.s006.xlsx-Gene lists-Targetted By Both Up And Down Regulated miRNAs
Homo sapiens, Enrichr library Rummagene signatures

Study: PMC4682386
Set type: gene sets mined from supplementary tables of open-access papers
Resource: https://rummagene.com/

Labelled up (86):
A4GNT, AKT3, AMMECR1L, AP1S1, ARHGEF12, ATP8A1, BAG5, BRWD3, CALCR, CALU, CAMK2N1, CCNJL, CCNT2, CDC14A, CEBPD, CHD7, CPEB1, CRIM1, CSNK1A1, DDIT4, DESI1, EDNRA, ELAVL4, EPC1, FBXW7,
GALNT3, GATM, HAND1, IPO7, KDM3A, KLHL15, LIN7C, LRMDA, MAP3K12, MAPK10, MED6, MEIS2, MYCBP, NAA20, NECAP1, NPAS3, NUS1, NXT2, PALD1, PCGF5, PDIK1L, PDSS1, PIP4P2, PPP1R15B, PRKAA2,
PRKAR2A, PRPF38A, PRPF38B, RAP2B, RASA1, RASL10B, RGS14, RPL14, SAMD12, SCYL3, SIRT1, SLC16A14, SLC6A1, SLC7A2, SMAP1, SNAI1, SNRK, SREK1IP1, STAG2, STK39, STOX2, TGFBR1, TNFRSF1B, TP53, TRPM7,
UGCG, ULK2, VSNL1, WAPL, WARS2, WDR82, WNT10B, WWC2, YBX1, YWHAZ, ZBTB39
